Gene set: membrane-bounded organelle (part 1 of 4)
Species: Homo sapiens
Database: Harmonizome dataset LOCATE Predicted Protein Localization Annotations
Description: Organized structure of distinctive morphology and function, bounded by a single or double lipid bilayer membrane. Includes the nucleus, mitochondria, plastids, vacuoles, and vesicles. Excludes the plasma membrane. (Gene Ontology, GO_0043227)
Link: http://locate.imb.uq.edu.au/searchpages/HumanGO:0043227.shtml
Set type: cellular component
Association: protein-cellular component associations by sequence similarity to localization sequences
Measurement: association by computational motif search

Genes (10868):
NRG3, CLK1, PTPRK, SECISBP2, EPHB2, CAPRIN1, CYP24A1, FUT3, PSMC3IP, CHD1L, TAFA4, HAUS7, BACE2, GNPTAB, KXD1, MMP15, KRT71, FAM151B, LGALS8, RIMBP2, RAB4B, NRXN2, MTHFD2L, PMVK, SLC26A1,
MTCH2, METTL1, SMIM19, RIMBP3B, FMR1NB, PSPC1, CAMSAP3, PLOD3, PIERCE1, DNAJC6, MMP19, TMEM273, LOC400099, BSDC1, CFAP141, APBA2, LOC642776, OSGIN1, C1orf53, ASMTL, HNF4G, PIGQ, EBLN2, LEO1, DCPH1,
PABIR2, HEPACAM2, HPSE, EEF1A1, CDC25C, NTAN1, DIDO1, QRFPR, DCAF4, GTF2F2, NWD1, LARP1, EVC, NFKBIZ, FAM241A, MEIOC, SPATA31A6, AMFR, PTPN23, PRR27, C1orf56, TEDC2, KRTAP5-1, DCAF12L2, KHSRP,
HMGN4, RFPL3, EN1, BRDT, ALX4, DLG1, PMAIP1, ADAMTSL4, CCDC82, FAM216B, CTSC, ITPRID1, RPL17P6, CORO7, LOC440910, LINC02693, C2orf72, NCOR1, RALGPS2, PSG3, FOXH1, PSMD7, COLEC12, ALG1, GRAPL,
RSAD1, DUSP5, HSD17B1, ACACA, C14orf93, IFI27, DLD, NDUFAF5, CKLF, SEC11B, RCSD1, BGN, B3GLCT, NRSN1, H1-3, MRPS18B, GSDMB, NFATC4, MYH7B, ENTHD1, PPIC, SLIT2, KDM2A, PNPLA1, LOC283804,
RPL21P20, GGTA1P, MOV10, SLC13A4, CASP12, SNAPC1, PPP1R15A, DUSP5P1, KDM5D, MPLKIP, MMUT, RBPMS, PPP1R2B, HRCT1, RIC3, GFOD1, PHF19, PGA4, RPL28, PELP1, NGEF, SCGB2B2, ABCB5, EIF3J, SLC25A20,
DCANP1, CDK12, CHD7, MRPS2, RPL34, BET1L, MGAT5, CPT1B, REEP1, BRMS1, RASSF3, CNTNAP2, AQP3, CLCA4, MYT1L, CCDC89, POGLUT1, CTIF, ITGB3BP, ANKRD20A18P, PAICS, GPR75-ASB3, HSPB7, PHOX2B, JPH3,
AMPD1, PCSK4, KIF3B, SPIB, PPP6R3, LINC01104, C10orf143, PARP6, ARHGDIG, POU2AF1, NLRP11, ARRB1, MFSD2B, HMGB1, LOC340089, MEX3C, C3orf62, CAV1, RUFY4, PMCH, MRPL19, PRR11, GLIDR, KIF27, DCP1A,
BSG, LIMCH1, LRMDA, LMTK2, DYDC1, OSR2, FAM204A, MTERF2, RNF175, ATP8A1, PPEF1, RNF187, AMOTL2, EDEM3, PPP1R16B, LOC643381, COX18, MRPS17, ITIH5, RAD51D, DCLK3, PRDM9, GARS1, ITIH2, GPALPP1,
REV1, MINDY2, FRAS1, CNST, RFX2, COX7A1, PCDH1, LOC340268, H4C1, LOC401068, ENDOD1, PRPF18, RBM41, FUNDC1, RSPO2, RASSF10, ATG16L2, DEAF1, RPL7, B3GNT2, CACNA1H, POP7, DEDD, PAX3, HOXC13,
FAM133A, KCNQ1DN, ARL13B, SKIC2, LMO2, FKBP11, MINDY4, AKR1A1, TEX55, SLC4A2, SESN3, RAPGEF6, RAB21, PNPT1, SH3BGRL3, DCP2, PCYT1A, RPL23AP25, RPLP1P12, B4GALNT4, LEUTX, SPAG11A, JADE3, SMDT1, CENPA,
LINC02210, GMEB1, DIRC1, ACSM4, NTPCR, CENATAC, P4HTM, MPDU1, MLPH, SLIT1, DIP2A, PRPF6, DHX40, ARHGAP23, NDUFAF6, FANCM, ECSCR, KLF7, NTRK1, HLA-DRB1, ABCF3, NMNAT3, LHX6, HJV, FOXC1,
RTN4RL1, EXD2, MYBL1, COQ2, LILRB5, GCM1, SLC35D3, IRX4, LOC440982, FMO6P, SLC39A14, SGK1, CCDC137, INTS6, LIN28A, GAGE13, IZUMO2, HYLS1, MYRF, LSM14B, MITD1, LOC648761, CTSW, C1GALT1C1, LOC440330,
DUBR, CRB3, FBLL1, DNAAF11, MGAT4A, PTCHD4, IL20RA, QRSL1, RPL12P1, FMO5, SHROOM3, PRPF4, NDUFB8, MROH3P, ABLIM1, GRM7, CYP46A1, PDZRN3, HOXD12, NKX6-2, KANSL1, CYP11B2, IMMP1L, EPC2, GPR151,
NEIL2, MYL1, DMD, MTRF1L, PRAMEF6, AHNAK2, PPM1D, SIRT1, FAM90A7, GRIN2B, MACC1, DPY19L4, RHOV, PML, CRAT, ARHGEF37, PCGF1, CRYBB3, NCEH1, H3C15, KDM6B, C10orf62, AKAIN1, SEBOX, SLC35E4,
PABPC3, FOXI2, CYP2W1, C2CD2, CDK18, HYAL4, PER3, SNCB, FOXRED1, DLG3, ITPRIPL2, OSBPL6, RBM43, SMIM10L2A, OR7E85P, ARL6IP5, ELP5, MSI2, MAD1L1, ANXA2, FLJ20518, LRATD1, GRAMD1B, LOC441870, GTPBP4,
MTUS1, IL16, DBF4B, ARMH3, C1orf105, NOS2, EFCAB11, IL24, POLRMT, AHCY, PAPOLB, CYP4X1, FBRSL1, PIPOX, RPUSD3, LIPK, FOSB, CAST, CPNE7, LRRK2, CCT6B, GNB1, INF2, KCTD17, B3GNT7,
MAK, FAM149A, FCRL6, MYO18B, GOLGA6C, NOL10, LONRF1, DHX8, MAPK13, FAM86B3P, DCUN1D1, FAM219B, MYL12B, PCNX1, DHX37, FAM120A, ATP6V1G2, RRBP1, POLD1, FAM135A, MLIP, EXOSC8, KIR2DS1, PRG4, AIRIM,
EP300, GLT6D1, EIF3F, LSM5, PARN, COL20A1, HTR3E, HYDIN, C9orf78, HLA-DOA, DACT2, RNF224, LRP8, NSD1, SPHKAP, NDUFC2, LOC646241, CFAP68, PTMS, MTFR1, ING1, LAMTOR5, H2AZ2, ALG12, PRR15,
COX14, PSMD12, PIK3C2A, MNAT1, FHDC1, LINC01242, MRPL30, POU4F1, NOPCHAP1, LARGE1, MLLT3, IQGAP2, PIK3R2, ABHD8, MRPL32, KDM3A, C18ORF21, GNA15, CD9, SHANK3, MBD2, SLC44A5, KRT28, LIPE, ABCF1,
IFNAR1, FAM174C, AGR3, LOC283440, NTM, PRAMEF4, FAM47C, SNRPN, LOC644215, PPARGC1B, KRI1, SPG21, LOC644893, HES2, ATP12A, RPL6P19, FKBPL, DAZ4, IGSF10, PSMB9, RPS15AP25, KRT73, IFI27L1, RBM10, CMAHP,
MMADHC, RPL9P25, H1-4, SLC25A11, ANKRD13C, SIK2, FHL1, COL11A2, NEURL1, MANEAL, LOC389405, FAM43B, ZFHX3, H1-7, CHDH, GGTLC2, GABPA, EEF1G, LINC00485, LOC643072, CT45A3, NOSIP, ABCA3, KCNG2, CKS2,
COL16A1, BCL6B, PEF1, SERF2, BDP1, PLET1, CLEC12B, SLC39A8, SMAP2, AURKA, HHLA1, ANKIB1, PTGES3P3, MRPS11, GRPEL2, PSMD2, KCNH2, KIF26B, ALDH4A1, GTSE1, ATN1, SPATA31B1P, E2F8, RPS8P10, EVA1B,
PSME3IP1, GLE1, PROP1, CHIAP2, KCTD8, ROCK1, FDX2, SCN4A, OGFOD3, GLCE, DDRGK1, PCDHGC5, MITF, MAGEA5P, CDH9, CRYGC, LOC442293, P3H2, PDLIM7, ALG1L8P, SLC30A6, RAB11FIP5, RIBC1, MXRA8, PRR14,
MAP3K1, JAKMIP3, PDCD2L, AK4P3, LOC285299, CC2D2A, LOC647323, MAD2L1, IMP4, ELAVL3, SEPTIN6, RHBDD3, PODNL1, H4C16, PSMB5, LILRA2, CIMIP2A, RFLNA, DGCR8, DAPL1, SLU7, INTS4, PNMA5, ATP5F1E, FEZF1,
ACSL5, DIABLO, CTAGE3P, GRHL1, C3orf70, DENND10P1, COPG1, SEC14L5, PROM1, DNAH8, GASK1A, RPSAP20, IGLL1, NMU, H1-0, KANK3, ALPL, ATP5PB, FGF5, NFKBIL1, SLC35F5, MIS18BP1, BLM, CFAP92, H1-1,
FLJ38576, PPOX, SPATA6, KLC3, SEPTIN7P2, RAVER2, FCRLA, MRGPRG-AS1, LAD1, SAMD4A, EPDR1, BTF3L4P2, INPPL1, LAMC3, MTA3, EIF2D, QRFP, LOC647145, MTA2, MAK16, AFTPH, LINC03124, DNAH14, CASP8AP2, ERCC6L2,
BRD4, ITPKC, KIZ, MLF1, PHACTR2, MYO5B, KPTN, BOD1L1, ANO5, PTCD3, LOC400879, DCX, PRAME, ODF2, CCDC15, KRCC1, SLC30A2, DDX21, SPHK1, MUC15, IP6K2, HOXC9, IL32, CRYL1, GOLGA8J,
CPSF4L, BTN1A1, LOC389607, RBFOX1, NPTX1, PACS2, HES7, MEAF6, RNF215, SNTB1, CALR3, DMRTA2, LEMD2, RPL15P3, DGCR6, LILRA1, MBNL1, CARHSP1, SKI, ELK1, LARP4, SNURF, PFN1P6, PDXDC1, CIDEB,
CA12, LOC441454, CST7, ARSD, HOMER3, GNG3, LPIN1, SOWAHD, C3orf49, NOXRED1, ADGRA2, RBFOX2, PIN1P1, AQP7P2, LCP2, HEPHL1, HDHD2, METTL2A, CHADL, LINC01148, CCDC86, FAM90A3, PHF2, ALG2, LOC654342,
POLG2, CDH1, NR6A1, GADD45GIP1, GLRX5, BCL2L2, ATG9B, RNPS1P1, MAZ, BUD13, METTL22, SH3BP5, MAP3K6, FAM110C, NUP133, SLAIN2, GUCA1A, RPL37A, COMMD5, RTCA, SCFV, RIF1, PLPP2, RAD54L2, AFF1,
FILIP1L, CLK3P1, AMER2, SMUG1, MRPL34, PAK4, LRGUK, CSRNP3, LINC01002, LINC00467, MIMS1, PES1, SARAF, ACADM, FAM218A, SERPIND1, PHC2, SLC25A51, HEBP2, LOC644554, C9orf40, KRT78, DUX4L11, EFCAB7, ACSM1,
FAM230B, AQP9, COMT, PTH, NAA80, ARHGEF10, EVI5, GOLGA2, ARHGAP5, FAM222B, MEN1, CHAF1B, CCDC47, CICP26, LOC642852, ARGFX, ATAD3A, CCDC78, PRDX4, ATAD2B, RNF145, MORF4, PPP1R3F, PRMT3, REX1BD,
GOT2, MYO1A, RTL1, INSL5, SCN3A, NFAM1, MRM1, LY9, ATP5MG, MLLT6, NNT, EWSR1, FGFR1OP2, LOC646227, ITPKA, MTO1, CYP2D6, RIPOR2, HGS, CLK3, EME2, MTG1, OTULINL, NAE1, ASPHD2,
H2BC1, GGA2, KHNYN, CHST4, FAM9B, RC3H1, RPS4Y2, RELB, KATNA1, MYL9, CNTLN, LRRC15, HAUS2, PRR18, RPL13P12, LINC00710, QTRT1, GAGE8, ARID3B, NOS1AP, PPIB, RPS2P8, GDPD2, PROX2, LHX4,
CANT1, SDHAF2, SP2, SENP3, RBMXL2, MUC6, ABCF2, MSANTD2, PARP16, DNLZ, MRPS28, CCNK, RTKN, SERPINA5, HM13, FAM131B, CABLES2, NEUROD4, BMPR2, PRAP1, POC1B, GPAT4, ECPAS, LOC393078, POTEG,
PPAN, AGAP9, HIGD1B, ARPC4, DBT, MACROD2, ING3, LOC643675, SHC3, POU3F3, HYAL1, MIR7-3HG, HSPA14, ERLIN2, ALDOC, EEF1AKMT2, MOCOS, GRHPR, HLA-DQA2, RPL17P39, KAT8, GAGE6, LOC645139, MPC1, CYRIB,
NOSTRIN, ARMC10P1, MCMDC2, ALDH1L2, CAND2, C9orf163, CFAP300, BARHL2, EVA1C, PIGK, HNRNPA2B1, RPL13AP7, LCORL, DMRT3, RFWD3, MEF2D, CYP4B1, RPS29, CTDSPL2, NIN, GCLM, PTCH1, AMPD2, MAGEL2, IZUMO4,
SNAI1, METTL16, PRP4K, LOC286177, RPS28, EMB, CELF3, MED31, NRM, ABHD17B, PHACTR3, CFAP299, ARHGAP28, MTERF1, PSD4, NIBAN2, MAGED4B, IFT80, FLJ32255, ESRRG, MAGEB2, FRMD6-AS1, H2BC17, CT83, KISS1,
PDE4DIP, NECAP1, H2BC14, SAA3P, MYRFL, AKAP11, CMAS, SERPINA13P, COL4A6, KDM5C, ATOSA, HLTF, KRT72, CD24P4, ANKRD55, RASGRP2, IRAK1, PIP4K2B, CYB5R4, NOVA1, ESR2, RPS5, SNRPB, SORBS2, PLA2G4E,
RBM12B-AS1, METTL24, RBM12B, PEX2, FGFR1, SLC52A1, RTL8A, MBD3L1, SOWAHA, GOLGA6A, DLEU2, PIGW, PRH1, POLR2I, LSM2, NATD1, KIR2DL5A, C19orf47, HS3ST5, CH25H, SPATA31F2P, OLR1, PDIA5, BCL2L10, HOXD13,
FAM90A12, HOXB6, OXCT2, NFYB, TMEM51-AS2, GNAI3, HPS6, DIPK1C, LOC399815, NDUFB2, ALAS1, ATP11B, NUMB, SH3BGRL2, CFDP1, PRAM1, DIS3L2, LHFPL6, OSGEPL1, RADIL, RRP7A, IGLL3P, FAM221A, HSD3B7, FETUB,
SLC17A2, MAST2, DDX11, HSPA9, RSRC2, PDE11A, CEP85L, ANKRD42, KLHDC10, PPIP5K2, CPZ, PIH1D2, ALDH3B1, GOLGA8B, FSTL4, PRXL2B, GABARAPL2, LPIN2, GAS2, NGRN, P4HA3, COG5, MBD3L2, SCP2D1-AS1, LINC01122,
PTGES3, HR, NDRG1, BAALC, SLC25A3, CPXCR1, ATG4A, KCNT2, NUTM2B, DLGAP5, ALDH1L1, CD99P1, KCNE2, LOC389906, SNRNP200, CHCHD7, GPATCH2L, FCAR, SOX4, KLHL8, LIG3, LAX1, KCTD9, LMCD1, RAB9BP1,
PRKAG2, RBM6, NBPF6, LCA5, C11orf24, PDHX, GALC, CCDC27, SPC24, SLC30A5, RRP36, KLHL32, RAD50, EVI5L, ASIC3, TLCD3A, GIN1, MZF1, PDX1, CACNA1G, SLF2, LHFPL3, KCTD4, PABPC4, HAND2,
ACD, LOC388813, C16orf82, CRYBB2, AREG, DISP3, RNF166, ARL14, ENTPD6, CALCRL, NDUFA10, CENPL, PRRC2A, NUDT3, KLF10, H2BC3, HOXA11, MTFR2, PDC, MCM9, FOXP1, EFCAB3, HYAL2, SPCS3, EXTL3,
APOL1, CALY, FAM90A25P, SHC1, EPHA10, ZNF407-AS1, DENND6A, CDKN1A, SAMD1, PEX14, NDOR1, EGLN1, NLRP1, GBA3, SCLY, GPANK1, KLF6, PDLIM4, BEX3, GCSAML, LINC00243, CNPY3, ERP29, ADAMTS9, MPPE1,
HLA-G, ARK2C, NCAM1, KRT20, PRMT2, MTMR2, DUOX1, ATAD3C, DNAJB12, MAN1C1, EIF3FP3, LAMTOR4, ABI1, ACBD5, CA6, GLRX2, SNUPN, CCDC66, MTOR, ATF4P3, SLC66A2, PPP4R1L, DDX28, HORMAD1, PDXDC2P-NPIPB14P,
PGAP3, MTRFR, PTPRM, NT5C3A, OSR1, LSG1, CYBC1, NLGN1, FBXO43, IBA57, ETHE1, ATP6V0A1, SLC43A2, RAI1, PRRC2B, SPATA31G1, KCNG1, AGPAT1, ALPK3, NR4A2, DLAT, MGC15885, SPECC1, FAM90A4P, GPSM3,
SLC39A9, RBBP6, BLTP1, EMC10, EGR2, LHX5, DNHD1, PRSS23, MON2, RHD, MED4, SDK1, ALMS1P1, NAV1, FAM13A, HDC, PBXIP1, NAP1L5, IGKV1OR-3, ACSF2, ABHD12, SCAPER, PSMG3, LOC645598, MAP3K4,
SMARCAD1, LYST, PMS2P12, INO80E, SIT1, MLH3, CCDC18, IL7R, AADACL4, ARMCX3, MIA2, B3GALT6, CNP, MPP7, MATN4, KIF24, FMO1, OLFML2A, IGDCC4, RGS20, LIMS2, LOC285768, IRX2-DT, MECR, SMAP1,
GTF2F1, FAM120AOS, RBM42, MCL1, SLC51A, SLC13A1, MMAA, SLC25A2, CDH19, FAM131A, ATXN2L, ALDH3A2, MCUR1, EXOSC3, ENTPD1, RHNO1, KIRREL2, FAM171A2, POLR1G, MYT1, PMEL, KALRN, CELF2, LINC01128, CAMKK1,
RACK1, ATP2B2, SNX5, DIO1, PITX3, B3GNT1, PARD3B, GLTP, CDH13, RARB, LOC440434, CNPY2, ADAMTS16, AGA, ZNG1A, THAP12, SLC2A8, SCN9A, DCXR, NKX6-3, RPS26P8, PAPPA2, HSDL2, PSME1, AASDHPPT,
GSTA4, ITSN2, KCNQ3, LRRN1, HCCS, SNTB2, CLOCK, NDUFA12, KAT2A, EI24, CEACAM21, ARHGEF26, SPANXD, SLC30A9, KLHDC8A, ASAH1, PREB, COL9A1, ABHD3, SCARA5, RBMY1D, EMX2, METTL3, DHX36, RGMB,
ATG9A, LOC646197, HNRNPA3P6, HP, CCNC, LOC729078, EEIG1, SP100, MRPL22, GM2A, COG8, MUCL3, LILRA3, APOBEC3F, CYP51A1, PRAMEF2, PADI1, LRRC27, FECH, SNAP25, C1orf167, CLDN24, GTPBP3, EPB41L4B, MRPS35,
BRMS1L, BMP2KL, SLC25A46, SCAMP4, MRPL4, MRPL9, PKP2, DEMA1, RPS26P31, COX16, PRM2, LOC643355, GAS1, NRCAM, ANAPC16, SERPINA9, MAFA, FIP1L1, LINC00615, PTMA, HMGB1P26, RAET1L, SPATA6L, GAA, SOS2,
CCDC136, DAAM2, SERPINA3, ALKBH5, EIF3LP3, GSC, MATK, SPATA31E1, GATD3, GNG8, ACTR10, DIO3OS, ATP5ME, ARHGEF18, LOC642355, DCAF8, ATP13A3, MYL12A, CRLS1, FERD3L, BIVM, AKAP9, SCGB1C1, GPBP1L1, RHBDD2,
R3HCC1L, MRPL39, HABP4, PPP1R10, SLMAP, AASDH, NUDT9, KCTD2, HNRNPUL1, CREB3, NUP210L, NRIP3, MDFIC, MFHAS1, CNTROB, FEZF2, SMCO3, KIF26A, CSN1S1, ACTL10, ADAT1, SOX15, SLC25A53, PIGO, ARHGEF19,
FBXO9, PIK3C3, NHSL2, GPR180, NNAT, E2F1, RPS6KA2, ACOT7, LYRM9, FRAT1, MINDY3, KIR2DS4, SFTPB, CHI3L1, CBLB, LINC00482, MEGF6, POM121L10P, FAM90A24, MRPS18C, PABIR1, ATP2B1, NAA25, EIF2B4, SERTAD3,
CAPN8, RAPGEF2, MTMR6, NADK, CCNB3, ANKRD24, SEPTIN12, GOLGA8A, CRX, PGAM4, LRRC73, HEY2, NEDD4, SCML4, MID2, SHMT2, CYP3A4, KIFC3, PFN4, LOC649305, NHERF2, CCDC12, LRRC45, HSD11B1, HMGN5,
PRLR, SAV1, FCRL1, FOXD4L6, C1orf146, POLH, COL5A1, PIGV, NR2C2, SOX7, MRPS33, CACNA1F, HYCC2, INKA2, IRF4, CORO2A, FKRP, CDK9, LMAN2L, PATZ1, RNF169, MXI1, ROM1, PIK3CB, PPM1H,
PPIP5K1, FOXA2, RPGR, RNLS, HAS2, LYRM2, DLEU1, ESRP2, MEX3B, ANKRD36B, MED30, HASPIN, DPEP3, RPRD2, HCG9, RABGAP1, SLC16A11, PRAMEF20, KIF12, SMPD5, F8, MAP3K19, PAM, ISCA1, DNAJB13,
PHF6, CCDC87, ABTB3, PMCHL1, RPL35P5, MFF, PPIL6, LRRC10, MX2, ABHD15, LOC102725135, MBP, CACNB4, POLA1, NFS1, LOC642969, SEC24C, COL25A1, PLCL1, VXN, CABYR, AGPS, SOX13, CYP2AB1P, RAP1GAP,
PIGB, BANF2, H1-10, FBXO42, ARFRP1, MEF2A, IBTK, RPL6P20, GSS, LPIN3, HORMAD2, DYNC2H1, MID1, RPL13A, INVS, RNASEL, DACT3, C13orf42, LOC441155, BCAR3, NAA30, SLC39A13, GATM, SLC25A16, COX15,
CTSA, CNOT7, FOXS1, LINC01501, MEIS3, OGG1, CARNMT1, PCF11, ACAP2, BIK, GCNT7, ISCA1P1, MRPL45P2, PTPRF, SLN, SLC35A5, GABRA2, EIF3A, CDO1, SLC25A30, LIN7B, HNRNPA3P5, LOC284395, ANKLE2, ANXA11,
FBXL22, CEP170P1, KNOP1, LOC400867, DHRS9, BOLA2, DSC3, SLC35B1, AP1B1, MAP7D1, ID4, MLLT10, AFF2, FRG1BP, PBLD, C1orf94, NAA50, CIC, CLRN1, C8orf33, NUCLEOLIN, CABCOCO1, GLIS3, TASOR2, SLC12A4,
NAV3, KYAT3, RNPC3, NEFH, RALGDS, POLR3H, SCRT2, DNAJB11, IQCE, SLC25A29, MMP25, P2RX6, HAT1, L3MBTL3, PCDH15, NFIC, STYXL2, PRR25, LINC02905, CMPK1, ANXA13, DCAF16, ARF6, IFI44, LOC647275,
DNPEP, LRR1, POMT1, LIPF, DIAPH3, AMER3, IL17RE, SLC35D2, FBXL8, ANKS1A, LSM12P1, NR4A3, ESYT1, LBR, PDE4C, PNKD, COMMD4, MACROD1, OFD1, CDK19, C6orf141, DDX24, JCAD, KCTD10, CYYR1,
SDR16C6P, SBF1, CBR3, SNRPC, COQ10A, BTLA, AP1S1, CENPBD1P, HDAC7, AAR2, COLEC11, MRPL57, ABCC13, PSMB1, MC1R, ENTPD5, MIR4453HG, SCAF4, ALDH1B1, CATSPERB, MAPK8IP2, PCNP, GNGT2, OGT, ADORA2A,
RNF8, NOL6, BRPF3, IER5L, ANKRD13D, CTF1, LPCAT1, PCDHB16, RRAGC, H4C7, RIN2, NDUFA13, ALG5, CEP170, SOX18, RPL7AP46, NEU3, LOC441528, KRT25, MR1, MSH3, BEND5, SLC38A2, GLT8D2, CEND1,
LOC441511, SEPTIN4, MFN2, CCNB1, MED1, SLC36A3, INTS10, SF3B3, CCDC74B, PIEZO2, RNF141, BZW1, BDH1, SETP20, GNL2, KRT18P8, HDAC5, GLIS1, PGC, PKP4, ANKRD20A3P, SALL1, B3GALT1, HIBADH, RPL7A,
SECTM1, GTF2E1, RAET1G, NT5M, LOC647983, OXCT1, COL4A5, NDUFS4, SLC27A6, PRUNE1, RBM17, DNAJC14, CDH5, RHOXF2, PHGR1, LOC642574, IFT25, DENND3, LINC00242, LOC645481, COQ5, NOM1, KIAA0753, ATF6B, MDFI,
NRDE2, HDAC6, MOSPD2, ABCC1, KRT8P47, ELF2P4, PCBP3, LOC644584, ALDOB, EHD2, RIPPLY1, PLPP7, APBA1, INO80B, HOXB4, DLEC1, HLA-DPA1, D2HGDH, MEF2C, LDHD, CDH12, PARP4, CSTF2T, LIMD1, MAN1A1,
LOC646012, GAK, HPGDS, FBXW9, NXF2, DSPP, HID1, PEX3, CYP21A2, ANKRD11, SLX1A, LOC285697, GNA12, RBM5, SH3YL1, LARP1B, CRLF2, FAM227B, CPXM1, ATG4B, SLC9A9, GPX7, NETO2, LOC644525, C22orf15,
FAM220BP, LSP1, PDCD1LG2, CLIP2, MRPS7, MINDY4B, POLR2K, CRYGN, AHR, MTHFD1L, CRYBB1, PTPRR, CACTIN, HSPA8P14, FAM114A1, ARHGAP15, LOC729545, CGAS, BRD1, DNAI7, KMO, AKAP7, HNMT, LRP5, PODXL2,
DUX4L8, PIM3, RBMX2, NLGN4X, PROX1, RNASEH2B, CAMLG, SCEL, SMOC2, MRPL41, PAK1, LINC02694, DUXAP9, CISD2, RTP5, CFAP65, SPATA41, MPZL2, CASP8, IQCF1, MAN2B2, RAD52, DAZ3, PRPF31, AFG1L,
FHAD1, IL22RA1, CDKL5, DNAJB9, POLD2, PAX6, ATP1B3, DPY19L2, SOD2, RITA1, ABCB4, METTL17, ATP11C, CCDC74A, KRT8P11, BOLA1, ANO7, SACK1D, AARD, CHD8, PDCD5, EBF3, KRTAP10-9, BORA, BST1,
GTF2A1L, FAM185A, PECAM1, ASB1, MPST, MYH4, LCOR, PER2, FAM90A1, BEND6, ANXA6, HNRNPA1P7, CCNL1, LMTK1, NME4, RYK, CD274, HSD17B2, CAPN15, PHLDA1, LMO1, NCOA2, SOCS6, SNAPIN, SALL3,
S100PBP, CDRT15P2, DHRS12, NACAD, ARHGEF25, LOC199882, ALDH2, MGMT, HCP5, MLANA, DEF6, FAM9C, CYC1, GOLGA6L9, COBLL1, SH3RF1, LOC643554, FAM91A1, ABCA6, ITGAD, KCMF1, NKAPP1, FREM2, AADAC, NUP58,
PCMTD2, COX6B1, EIF4A2, SIRT7, EFS, MRNIP, KRT10, JDP2, CABP4, AGBL2, FRMD5, NFU1, PIDD1, HNRNPA1P4, KRTAP5-9, DHX34, HIC1, RERG, CD72, MPP2, LMO7, LOC646588, HADHA, NYAP2, GGT5,
PARK7, MED14, KHDC4, ROPN1, LOC440895, MAP7, GGT7, ABHD12B, SEC24B, NAAA, PLEKHS1, COL11A1, MINDY1, IGSF9, GOLM1, KLF14, CHRD, NXPE4, NDST1, CRELD1, ERG, HIPK1, FBRS, SLC39A1, SDHC,
PBX1, LSM10, HYCC1, HNF1B, FRMD1, PSME2, RNF112, RB1, RYBP, ANKRD17, ARGLU1, RANBP10, POMK, FOS, APRT, LOC645752, ERF, SLC7A6OS, KCNQ4, PLCG2, GOLGA2P5, MADD, IWS1, RNF4, GABRB3,
ASAP3, LAMTOR3, NDUFA11, PSMA4, SP8, KCNA1, LYRM7, FCGR2B, IDS, PCYOX1L, PAXBP1, LOC284912, FIBIN, CHAC2, SCGB1D4, MSANTD1, CFHR1, LRRC36, DENND1B, MCM4, FLJ22184, FNDC3A, DEFB109B, ANKRD33, PFDN4,
LOC643085, GNAI1, RCAN3, METRNL, DNER, ATP6V1A, GFOD2, CEP350, NDUFA9, SMTN, SLC25A17, ARHGEF28, CCDC97, DAZAP2, HOXB1, LINC00879, PXDC1, NCOA4, LOC142937, MARK4, LOC642943, HMGN2P16, POM121L12, SCML1, RSAD2,
CBX7, ATRAID, FRMD4B, GOLGA2P7, ABCC3, CPSF1, NIFK, SBF2, HNRNPA3, FRRS1L, ERICH3, RARG, NUP42, SFT2D2, KHDC1, DDC, RPL32P17, CNGB1, LCN2, MTREX, NBPF12, OLFM1, C2CD2L, POP4, MCEE,
MBD3L5, POP1, PINK1, NRIP2, LOC343052, NECAB1, CUX2, MRPS25, HFE, SPATA31D4, AMY2B, NDUFS8, SDHAF1, CAPZB, INO80, PRDM8, NCOA6, SERPING1, PARP14, RPS8P4, POTEM, RC3H2, EPS15, PSG8, B3GALNT2,
HSP90AA1, CALR, SPHK2, CYP4F22, RABEPK, COQ7, ACAN, MRPL1, CDC14A, OBSCN-AS1, COLQ, GMEB2, IL11RA, SORCS1, LRRC17, MSL3, PNMA1, PKLR, PPM1K, CFAP126, LACRT, NRXN3, IP6K1, CENPBD2P, PANX3,
SND1, LY6G5C, POU6F2, DUS3L, NEUROD6, C2CD3, RICTOR, MISP, GPR137C, CNTD1, MZB1, SNRPEP2, MFNG, SLC32A1, FAM133B, LTBP4, GCSAM, PDGFRB, POC5, POR, RASGRP4, EEF1D, SOX14, CICP18, RPL13AP20,
IL33R, FAM81A, SLX4IP, FAM47B, LETR1, PROM2, SIK1, BSN, ESRRB, BTNL3, CRTC2, RPS24, RASEF, AEBP2, ALKBH6, APOM, ACRBP, CDKN1B, TRAPPC14, LOC441241, MPL, RBM45, ARHGEF12, GTF2IRD2, AFF4,
SLC27A2, DNAJC1, LPL, REPS2, HLA-F, RASL12, IDH3G, MARCHF2, EHF, MPRIP, CYP4A22, H2AZ1, PLEKHA8, FAM193A, CEACAM1, COLGALT1, CDK5RAP1, BSX, APLF, LINC00310, P2RX2, AIFM3, IGBP1C, SEC31A, CIITA,
ATP10D, C20orf202, SLC25A19, RPSAP55, SMN1, MYOT, GBA2, CASP7, NACA4P, NPAS3, SETD9, RPL23A, DPP10, GATA4, ARL8B, KDM4E, P4HA1, NAXE, ARHGEF1, GLYATL1P4, KSR2, NFYA, VPS35L, CARMIL1, CENPC,
SLC27A5, BEND7, AURKC, SCCPDH, ARHGAP1, RGS9, MICA, FLJ40039, GPATCH4, CCDC39, FES, C22orf39, HERPUD1, AP3S2, H2BC26, SLIRP-OT1, CNTN4, CXorf38, CCP110, LENG9, HTRA2, FAM156A, MICAL1, MRPS10, SGPL1,
CLSPN, ACTR3C, SMIM17, METAP1, CASZ1, SMG8, CLNK, FIGLA, ETFBKMT, HOXA6, BCKDHB, AMD1, ANP32B, EXT1, LOC102725016, HNRNPA3P1, CLASP1, KAT7, PCDHGC4, SIPA1, NUDT17, BAIAP3, PORCN, LGMN, CEP57L1P1,
ELMO2, DENND1A, C12orf76, POLR2G, CALB2, HHIPL1, MPZ, VCF1, PPP6C, OPRPN, FBXO10, RFT1, ARF2P, SPEM1, EIF1, DSCR8, CALHM4, CBX3, KRT7, PHF8, POM121, CCT3, NR1H4, C1ORF134, NSDHL,
CYP4F12, LOC255187, ANKRD54, RAN, GTF3C5, DZIP1L, DMBX1, PPP1R21, KRT12, ELF2, MAPT, RBMX, SEC31B, PTPRZ1, SELENOW, FUCA2, GNG10, MBD5, FBXL14, B4GALNT3, HSD11B2, INHBB, APOBEC3C, FCN1, ATP5MGL,
SLC23A3, HIGD1A, AMMECR1L, CKMT2, M6PR, PIGZ, GPATCH11, EBLN1, BEST3, N4BP2, CATSPERD, REEP2, NDP, MMP24, B3GAT3, FAM209B, IL23R, MPHOSPH9, GPR179, KATNAL1, MYH8, CYP8B1, MED8, RBM47, GLI2,
RPUSD4, BRSK1, CENPT, KRTDAP, AOC1, NEIL3, POLR3C, FOXE3, PARG, NBPF8, CHMP4B, EDARADD, PGR, DPF1, PPP1R3D, SBNO1, ECEL1P2, UTP25, NOTCH4, DNASE2, CSHL1, HDAC1, GALNT2, INTS15, CAVIN4,
LUC7L, DONSON, CDC34, PIK3R6, DNAAF4, SMTNL2, RFX4, MORF4L1, PTER, EIF5, C1QTNF12, RHBDF1, PHKA1, CHL1, SCP2D1, KDM4C, MPV17L, PWWP2B, LRRFIP1, AMBN, ICE2P2, ACTR5, LOC127011, FLNA, DHPS,
HES4, HAPSTR1, SEMA4B, PBX2, ORC5, FOXJ1, GSC2, SELPLG, C1GALT1, LOC441666, NKX2-5, ADNP2, PRR5, JMJD1C, ODAD1, PRR35, PDE4D, DIP2C, NDUFB6, LAIR1, AKAP4, BRIP1, LINC01620, CA7, LRCH1,
FAM27E5, CES3, CDH26, SLC1A7, CLIC6, NDUFB11, DUSP4, SLC9A5, NAPEPLD, ADGB, EPC1, APBB1, BTN3A2, CIRBP-AS1, ARHGEF15, NKX2-2, COL17A1, AGGF1, ARHGEF16, POFUT3, RACGAP1, PRRG3, CNTN6, QSOX2, SFXN3,
ARL13A, ARHGEF3, COX19, CPA6, ACP4, ORC6, CD177P1, KRT9, KRTAP19-5, RCC1, ELP3, C9orf153, ARAP3, C3orf38, POLR2C, MRM2, GCOM1, NAPSA, PRR23C, ENOSF1, PDPN, GNLY, CCDC34, PITPNM2, PCGF2,
MRPL45, CHCHD2P9, LRTM3, PPP1R11, COL4A4, PIF1, KCP, LIN52, AGT, NUDT16L2P, DHFR2, RPRD1B, NKAIN4, SCUBE2, ARF3, YWHAH-AS1, RFX7, RPL15, RBM44, PRSS8, DNAJB5, SLC15A4, GNAO1, NFX1, DNAAF3,
IPPK, OAS3, IRS1, MGA, MRPS12, RANBP17, NCK2, ELMOD3, RHOC, CFAP44, EOGT, FSCB, HMGB2, CDC37P2, DOK3, BABAM1, NR2E1, SDR9C7, NTN4, LRBA, IFNL1, GPAA1, RNF5, MATN3, LOC390937,
PLEKHA2, KCTD12, C1orf52, COMMD1, RPP21, PTAR1, PKNOX1, ATG10, COLCA1, EIF1B, C11orf42, CYLD, RGS7BP, NLN, NOLC1, SLC2A13, NAA10, ACADL, AEN, H2AC8, EXOSC6, DNAH7, MFN1, LOC643520, RNF139,
SHC2, SHB, PTRHD1, SAC3D1, HAX1, EGR3, CEP250, POMT2, SLC25A24, ANKRD30B, DEFT1P, IL4R, FAM99B, PCDH11Y, INSL6, NACA2, ASTN2, EIF3CL, FAM43A, NIPSNAP3B, ATG5, ARNT2, PARP8, REEP5, PRR12,
DSE, DNTTIP2, SLC25A44, SLC33A1, NDUFA5, GNG11, GPR162, ITIH3, MUC2, SLAIN1, AMZ2, GOLGA3, TLE5, LOC442572, ANKRD27, RNF213, SC5D, LIPA, PCBD2, LINC00865, RCAN1, IRF2, SNHG29, A2ML1, RHBDF2,
PSMB2, HS2ST1, PCNX4, CYP4V2, AK7, BIRC7, KATNAL2, NFKBIE, COX6A2, ROBO2, CTBS, ATM, APOBR, CNNM4, SLC3A1, LST1, MRPS21, SLC26A6, CHCHD6, CHIT1, PHGDH, DKFZP451A211, PI4KA, PHACTR4, LCA5L,
RIC1, LINC01618, ASH1L-AS1, FLJ45721, CDK2AP1, DNAAF8, NELFE, LOC643438, PDHA1, GSTM1, PRRT1, PDE1C, PCDHGA1, ANKZF1, SCARA3, DMRT1, DIP2B, OPLAH, RGS14, PRPSAP1, CDC23, PDRG1, GOT1, ABRACL, FN1,
CNOT8, CYP3A7, POTEH, P4HA2, FADD, EZH2, ALCAM, CHN1, POLK, HIPK2, CCNA1, ADGRV1, KLHL24, RTF1, COX7C, LYPLAL1, DUX4L1, HSPE1, ELP4, CAV2, DNMT3A, CIMAP1D, NAP1L4, CCDC191, PYGM
